insulinoma
Homo sapiens, DisGeNET, all sources

UMLS: C0021670
Class: Neoplastic Process

Score 0.3 or more (1):
- MEN1 (menin 1)

Score 0.1 to 0.3 (12):
RPS15, CDKN2B, CDKN1A, CDKN1B, CDKN2C, FOXM1, GCG, GLP1R, IAPP, INS, PDX1, SST

Score below 0.1, mostly text-mined (245):
IL1B, RIT2, GAD1, PTPRN2, EHMT1, CDKN2A, GCK, FFAR1, IGF2, SSTR2, YY1, SLC30A10, SLC30A8, ZGLP1, BTC, CASR, CDKN1C, DPP4, GAD2, MNX1, HSPD1, INSM1, LEP, SLC2A2, SSTR5,
TGM2, TP53, UQCRFS1, PDHX, RIPK1, RALBP1, CALCA, CASP3, EGR1, ELK3, EPHB1, ERBB2, GAST, GCKR, GIP, INSR, NIT1, SERPINA1, PRL, PTPRN, SLC6A2, SSTR3, SSTR4, ABCC8, WFS1,
CORO1A, H3P47, H3P10, ACO2, ADCYAP1, ADM, ADSS2, AKT1, ANGPT2, APOC2, FAS, CCND1, BCL2, BRCA1, BRAF, CACNA1D, CASP8, CAT, CCK, CCNC, CCND3, CDK1, CDC42, CDKN2D, CHGA,
CMA1, CPE, CR2, CRHR1, CTNNB1, CTSB, CUX1, DECR1, EGF, EGFR, ELK1, EPHB2, ESR2, FBN1, FGF13, MTOR, G6PC1, GNA12, GPD2, GRN, GSK3B, GSR, GTF2H1, HK1, HLA-DQB1,
HMGN2, HNF4A, IFI27, IGFBP1, IGFBP2, IL4, IL10, INPPL1, KCNJ1, KCNJ6, KRT8, KRT16, KRT19, LEPR, LGALS3, LMO2, EPCAM, SMAD2, SMAD3, SMAD4, MAPT, MC2R, MDK, RAB8A, MET,
CIITA, MLH1, MRC1, NCAM1, NEDD4, NF1, NFE2L1, NME1, OPA1, PAX4, PAX6, PCSK1, ENPP1, PIK3CG, PKD1, POLD1, MAPK1, MAPK3, MAPK8, PRSS1, PSEN2, PSMD9, PTEN, RAB3A, RANBP2,
RAP1A, REG1A, S100A8, SCT, CCL2, CXCL12, SDHD, SLC2A1, SLC16A1, SNX1, STAT1, STAT5A, STAT5B, STC1, SYP, HNF1A, TCF19, TGFA, TGFB1, THBD, TKT, TSPAN7, TPD52, TRP-AGG2-5, TRPC1,
EIPR1, TXN, TYRP1, UCP2, VDR, PLA2G6, TNKS, IRS2, DLK1, CCN5, SQSTM1, PTTG1, GCM2, LHX2, KL, MAPK8IP1, INSL5, ZNRD2, KHDRBS1, DCTN6, LILRB1, FASTK, PDIA5, ATF6, KDM1A,
PDZD2, ERP44, STAB1, KCNH4, NUP62, FGF21, MCAT, MCTS1, TMED7, ADIPOR1, DCTN4, CDKAL1, SLC25A38, BANK1, RCBTB1, MEG3, SOX6, SELENOS, IGSF9, SEMA6A, HAMP, G6PC2, PDIA2, ZC3H12A, TRABD,
TXNDC5, SLC22A12, KCNH8, GPR119, STOML3, HCAR2, GOLGA6A, TICAM2, HES3, MIR107, MIR144, MIR155, MIR204, MIR21, MIR375, INS-IGF2, TMED7-TICAM2, ECT, LINC02210-CRHR1, H3P23
